Disease: spermatogenic failure
Species: Caenorhabditis elegans
Database: Alliance of Genome Resources disease annotations
Description: A male infertility characterized by disruption of the process of sperm development from diploid cells into mature haploid spermatozoa.
Identifier: DOID:0111910
Synonyms: SPGF
Parent terms: is a male infertility
Child terms with annotated genes: X-linked spermatogenic failure 9 (2); spermatogenic failure 2 (1); spermatogenic failure 3 (8); spermatogenic failure 8 (1); spermatogenic failure 17 (1); spermatogenic failure 11 (1); spermatogenic failure 13 (1); spermatogenic failure 5 (1); Y-linked spermatogenic failure 2 (1); spermatogenic failure 70 (1); spermatogenic failure 71 (1); spermatogenic failure 72 (1); spermatogenic failure 74 (1); spermatogenic failure 79 (1); spermatogenic failure 81 (1); spermatogenic failure 83 (1); spermatogenic failure 86 (1); spermatogenic failure 93 (1); X-linked spermatogenic failure 4 (1); X-linked spermatogenic failure 6 (2); spermatogenic failure 97 (1); spermatogenic failure 99 (1); spermatogenic failure 101 (1); spermatogenic failure 36 (1); spermatogenic failure 37 (1); spermatogenic failure 53 (1); male infertility due to acephalic spermatozoa (2); male infertility due to globozoospermia (2); spermatogenic failure 57 (1); spermatogenic failure 61 (1); spermatogenic failure 62 (3); spermatogenic failure 58 (1); spermatogenic failure 63 (1)
Evidence codes: IEA electronic annotation

Associated genes (5):
- zhp-1 (Zip homologous protein 1): implicated via orthology, IEA based on narya (Dme)
- zhp-3 (Zip homologous protein 3): implicated via orthology, IEA based on narya (Dme)
- dylt-2 (Tctex1 domain-containing protein 2): implicated via orthology, IEA based on Dynlt2b (Mmu)
- zhp-2 (Zip homologous protein 2): implicated via orthology, IEA based on narya (Dme)
- sart-3 (Spliceosome associated factor 3, U4/U6 recycling protein): implicated via orthology, IEA based on Rnp4F (Dme)

Further genes annotated to more specific terms (43):
npp-12, him-14, sulp-2, sulp-7, pdha-1, C04E6.5, rsp-2, sulp-4, sws-1, F42C5.9, sulp-3, dyla-1, slo-1, sulp-8, R02E12.4, duo-1, air-2, K02E10.7, plc-4, bet-1, kel-10, sun-1, rsp-1, rpl-10L, msh-5,
atg-4.2, gcna-1, enpl-1, T24B8.7, parn-1, unc-59, rba-1, dpy-19, scc-3, nhr-25, lin-53, zhp-4, ift-139, dyf-2, sulp-5, rsa-1, ift-74, taf-4
